Prednisone Metabolism Pathway
Homo sapiens, PathWhiz, Enrichment Map gene sets

Identifier: PW000607

Genes (1):
CYP3A4
